SECKEL SYNDROME
Homo sapiens, Enrichr library ClinVar 2025

Set type: genes associated with a disease
Resource: https://www.ncbi.nlm.nih.gov/clinvar/

Genes (10):
DNA2 ATRIP RBBP8 TRAIP CEP63 CPAP NSMCE2 CEP152 SERPINA2 NIN
